GO term: glandular epithelial cell development
Species: Mus musculus
Database: Gene Ontology annotations
Description: The process whose specific outcome is the progression of a glandular epithelial cell over time, from its formation to the mature structure. A glandular epithelial cell is a columnar/cuboidal epithelial cell is a cell found in a two dimensional sheet with a free surface exposed to the lumen of a gland.
Identifier: GO:0002068
Parent terms: is a columnar/cuboidal epithelial cell development; part of glandular epithelial cell differentiation
Child terms with annotated genes: glandular epithelial cell maturation (1)
Aspect: biological process
Evidence codes: IEA electronic annotation; IGI genetic interaction

Genes annotated directly (3):
- Rara (retinoic acid receptor, alpha): acts upstream of or within, IGI with Rarg (results in development of salivary gland) PMID:7607067; IGI with Rarg (results in development of intraorbital lacrimal gland) PMID:7607067 | involved in, IEA
- Rarb (retinoic acid receptor, beta): acts upstream of or within, IGI with Rarg (results in development of salivary gland) PMID:7607067; IGI with Rarg (results in development of intraorbital lacrimal gland) PMID:7607067 | involved in, IEA
- Rarg (retinoic acid receptor, gamma): acts upstream of or within, IGI with Rara (results in development of salivary gland) PMID:7607067; IGI with Rara (results in development of intraorbital lacrimal gland) PMID:7607067; IGI with Rarb (results in development of salivary gland) PMID:7607067; IGI with Rarb (results in development of intraorbital lacrimal gland) PMID:7607067 | involved in, IEA

Further genes annotated to more specific terms (1):
Gpat4
